African swine fever virus Wildebeeslaagte/96/1/m1: curated Gene Ontology annotations
Source: UniProt-GOA
Evidence codes: ISS sequence or structural similarity

host cell cytoplasm (cellular component, GO:0030430)
- p27 (Inhibitor of apoptosis protein): located in, ISS
